# DASATINIB

Organism: Homo sapiens
Source: Probes & Drugs

Targets (178):
- ABCB11: biochemical pActivity 4.66; cellular pActivity 4.88
- ABCC4: cellular pActivity 4.56
- ABCG2 (ATP binding cassette subfamily G member 2 (JR blood group)): cellular pActivity 5.7
- ABL1: inhibitor; biochemical pActivity 10.04; cellular pActivity 9.59; drug target
- ABL2: inhibitor; biochemical pActivity 8.42
- ACVR1: biochemical pActivity 6.21
- ACVR1B: biochemical pActivity 6.48
- ACVR2A (activin A receptor type 2A): biochemical pActivity 6.68
- ACVR2B: biochemical pActivity 6.24
- ACVRL1: biochemical pActivity 6.34
- ADORA3: biochemical pActivity 4.67
- ADRA1A: cellular pActivity 5.0
- ADRA2C: biochemical pActivity 4.72
- AURKA: biochemical pActivity 5.3
- AURKB: biochemical pActivity 5.54
- AXL: biochemical pActivity 5.7
- BCR: inhibitor; biochemical pActivity 8.81; cellular pActivity 9.01; drug target
- BLK: biochemical pActivity 9.68; cellular pActivity 8.3
- BMPR1A: biochemical pActivity 5.16
- BMPR1B: biochemical pActivity 7.28
- BMX: biochemical pActivity 8.85
- BRAF: biochemical pActivity 6.24
- BTK: inhibitor; biochemical pActivity 8.52
- CACNA1C: cellular pActivity 4.09
- CACNA1D: cellular pActivity 4.09
- CACNA1F: cellular pActivity 4.09
- CACNA1S: cellular pActivity 4.09
- CCKAR: biochemical pActivity 4.99
- CDC42BPA: biochemical pActivity 5.7
- CDC42BPB: biochemical pActivity 5.68
- CDC42BPG: biochemical pActivity 5.92
- CDPK1: biochemical pActivity 6.19
- COQ8A: biochemical pActivity 6.72
- CSF1R: biochemical pActivity 9.24; cellular pActivity 7.74
- CSK: inhibitor; biochemical pActivity 8.94
- CSNK1E: biochemical pActivity 5.82
- CYP2A6: biochemical pActivity 4.46
- CYP2C9: biochemical pActivity 4.3
- CYP3A4: biochemical pActivity 5.2
- DDR1: biochemical pActivity 8.32; cellular pActivity 5.52
- DDR2: biochemical pActivity 8.21; cellular pActivity 5.52
- DMPK: biochemical pActivity 5.89
- DYRK3: biochemical pActivity 5.9
- EGFR (epidermal growth factor receptor): biochemical pActivity 6.77; cellular pActivity 6.2
- EIF2AK4 (eukaryotic translation initiation factor 2 alpha kinase 4): biochemical pActivity 5.8
- EPHA1: biochemical pActivity 7.83; cellular pActivity 7.51
- EPHA2: inhibitor, antagonist; biochemical pActivity 8.32; cellular pActivity 8.42
- EPHA3: biochemical pActivity 10.03; cellular pActivity 9.52
- EPHA4: biochemical pActivity 8.54; cellular pActivity 8.39
- EPHA5: inhibitor; biochemical pActivity 8.44; cellular pActivity 8.68
- EPHA6: biochemical pActivity 5.68
- EPHA8 (EPH receptor A8): biochemical pActivity 9.62; cellular pActivity 8.89
- EPHB1: biochemical pActivity 9.35
- EPHB2: biochemical pActivity 8.41; cellular pActivity 8.57
- EPHB3: biochemical pActivity 7.85; cellular pActivity 7.76
- EPHB4: inhibitor; biochemical pActivity 8.95; cellular pActivity 8.68
- EPHB6: biochemical pActivity 7.47; cellular pActivity 6.83
- ERBB2 (erb-b2 receptor tyrosine kinase 2): biochemical pActivity 6.15
- ERBB3: biochemical pActivity 7.75
- ERBB4: biochemical pActivity 7.33
- FES: biochemical pActivity 5.7
- FGFR1: biochemical pActivity 5.56
- FGFR2: biochemical pActivity 5.85
- FGFR3: biochemical pActivity 5.66
- FGR: inhibitor; biochemical pActivity 9.3
- FLT1 (fms related receptor tyrosine kinase 1): biochemical pActivity 5.3
- FLT3: biochemical pActivity 5.09
- FRK: binding agent; biochemical pActivity 8.93
- FYN: inhibitor; biochemical pActivity 8.95; cellular pActivity 8.57
- GABRA1: biochemical pActivity 7.3
- GAK: biochemical pActivity 8.59
- HCK: biochemical pActivity 9.46; cellular pActivity 7.41
- HRH3: biochemical pActivity 4.9
- HSPA8: binding agent
- HTR1A: biochemical pActivity 4.66
- HTR2A: biochemical pActivity 5.77; cellular pActivity 4.7
- HTR2B: biochemical pActivity 5.12; cellular pActivity 5.2
- HTR2C (5-hydroxytryptamine receptor 2C): biochemical pActivity 4.85
- HTT: biochemical pActivity 4.45
- IRAK4: biochemical pActivity 5.3
- ITK: biochemical pActivity 6.64
- JAK2: biochemical pActivity 6.0
- JAK3: biochemical pActivity 6.19
- KCNH2: biochemical pActivity 4.68; cellular pActivity 4.57
- KDR: biochemical pActivity 5.7
- KIT: inhibitor, antagonist; biochemical pActivity 8.59; cellular pActivity 6.0
- LCK: inhibitor; biochemical pActivity 8.64; cellular pActivity 9.0
- LIMK1: biochemical pActivity 6.42; cellular pActivity 5.75
- LIMK2: biochemical pActivity 6.86; cellular pActivity 6.58
- LYN: inhibitor; biochemical pActivity 8.46
- MAP2K1: biochemical pActivity 6.0
- MAP2K2: biochemical pActivity 5.82
- MAP2K5: biochemical pActivity 7.16
- MAP3K1: biochemical pActivity 5.9
- MAP3K10: biochemical pActivity 5.6
- MAP3K13: biochemical pActivity 5.28
- MAP3K19: biochemical pActivity 7.1
- MAP3K2: biochemical pActivity 6.26
- MAP3K20: binding agent; biochemical pActivity 7.3
- MAP3K3: biochemical pActivity 6.55
- MAP3K4: biochemical pActivity 6.51
- MAP3K7: biochemical pActivity 5.43
- MAP4K1: biochemical pActivity 6.01
- MAP4K2: biochemical pActivity 5.82
- MAP4K3: biochemical pActivity 6.19
- MAP4K4: biochemical pActivity 5.51
- MAP4K5: biochemical pActivity 7.35
- MAPK11 (mitogen-activated protein kinase 11): biochemical pActivity 6.39
- MAPK12: biochemical pActivity 7.0
- MAPK13: biochemical pActivity 7.0
- MAPK14: binding agent; biochemical pActivity 6.3; cellular pActivity 6.33
- MAPKAPK2: biochemical pActivity 6.27
- MINK1 (misshapen like kinase 1): biochemical pActivity 6.37
- MTOR: biochemical pActivity 4.46
- MYLK: biochemical pActivity 7.14
- MYLK2: biochemical pActivity 5.46
- MYT1: biochemical pActivity 6.65; cellular pActivity 7.2
- NEK11: biochemical pActivity 6.33
- NEK2 (NIMA related kinase 2): biochemical pActivity 5.19
- NLK: biochemical pActivity 6.58
- NORA: biochemical pActivity 4.94
- NR4A3: inhibitor
- OPRD1: biochemical pActivity 5.01
- PAK4 (p21 (RAC1) activated kinase 4): biochemical pActivity 6.13
- PDE4D: biochemical pActivity 4.55
- PDGFRA: biochemical pActivity 8.0
- PDGFRB: inhibitor, antagonist; biochemical pActivity 8.9
- PIK3CA: biochemical pActivity 4.42
- PIK3CD (phosphatidylinositol-4,5-bisphosphate 3-kinase catalytic subunit delta): biochemical pActivity 4.52
- PKMYT1: biochemical pActivity 6.89; cellular pActivity 8.76
- PKN1: biochemical pActivity 6.45
- PKN2: biochemical pActivity 5.3
- PLK4: biochemical pActivity 5.7
- PPAT: binding agent
- PRKACB: biochemical pActivity 5.92
- PRKCQ: biochemical pActivity 6.15
- PTK6: biochemical pActivity 8.11
- RAF1: biochemical pActivity 6.24
- REP: biochemical pActivity 7.29
- RET: biochemical pActivity 6.14
- RIPK2: biochemical pActivity 7.51
- SBK1: biochemical pActivity 5.92
- SCN5A: biochemical pActivity 4.0; cellular pActivity 4.0
- SIK1: inhibitor; biochemical pActivity 8.52
- SIK2: inhibitor; biochemical pActivity 8.52
- SIK3: inhibitor; biochemical pActivity 8.0
- SLC6A2: biochemical pActivity 5.2
- SLC6A3: biochemical pActivity 4.6
- SLK: biochemical pActivity 6.14
- SRC: inhibitor; biochemical pActivity 9.1; cellular pActivity 6.0
- SRMS: biochemical pActivity 7.89
- STAT5B: inhibitor
- STK10 (serine/threonine kinase 10): biochemical pActivity 5.92
- STK25 (serine/threonine kinase 25): biochemical pActivity 5.47
- STK26: biochemical pActivity 5.72
- STK35: biochemical pActivity 6.11
- STK36: biochemical pActivity 6.68
- STK4: biochemical pActivity 5.42
- SYK (spleen associated tyrosine kinase): biochemical pActivity 5.54
- TAOK1: biochemical pActivity 6.0
- TAOK2: biochemical pActivity 5.27
- TAOK3: biochemical pActivity 5.64
- TEC: biochemical pActivity 7.63
- TESK1: biochemical pActivity 7.48
- TGFBR1: biochemical pActivity 6.64
- TGFBR2: biochemical pActivity 5.54
- TNIK: biochemical pActivity 5.7
- TNK1: biochemical pActivity 6.17
- TNK2: biochemical pActivity 8.25
- TNNI3K: biochemical pActivity 7.96
- TTR: biochemical pActivity 5.51
- TXK: biochemical pActivity 8.68
- TYK2: biochemical pActivity 5.85
- ULK3: biochemical pActivity 5.34
- VRK2: biochemical pActivity 5.5
- WEE1: biochemical pActivity 5.2
- WEE2: biochemical pActivity 6.51
- YES1: inhibitor; biochemical pActivity 9.3
